Organism: Homo sapiens
Source: miEAA, NPInter mature

microRNAs (34):
- hsa-miR-1289
- hsa-miR-144-3p
- hsa-miR-185-3p
- hsa-miR-199a-3p
- hsa-miR-199b-3p
- hsa-miR-2053
- hsa-miR-20b-3p
- hsa-miR-2278
- hsa-miR-296-3p
- hsa-miR-298
- hsa-miR-30c-1-3p
- hsa-miR-30c-2-3p
- hsa-miR-3121-3p
- hsa-miR-3125
- hsa-miR-3142
- hsa-miR-3147
- hsa-miR-3202
- hsa-miR-4253
- hsa-miR-4259
- hsa-miR-4267
- hsa-miR-4279
- hsa-miR-4306
- hsa-miR-485-3p
- hsa-miR-486-3p
- hsa-miR-512-3p
- hsa-miR-520a-3p
- hsa-miR-525-3p
- hsa-miR-532-3p
- hsa-miR-571
- hsa-miR-581
- hsa-miR-759
- hsa-miR-765
- hsa-miR-873-5p
- hsa-miR-96-3p

microRNA set: ADH6
